Gene set: SNU719
Species: Homo sapiens
Database: Harmonizome dataset DepMap CRISPR Gene Dependency
Description: cell line derived from stomach (Cancer Cell Line Encyclopedia)
Link: https://depmap.org/portal/cell_line/ACH-000898
Set type: cell line
Association: gene-cell line associations by sensitivity of cell line to gene knockdown
Measurement: relative cell proliferation

Genes (425):
SLC4A4, PAK1, WSCD2, CAPN15, LRCH1, TMBIM4, CD46, CCDC146, UBR1, ZFP30, B3GNT5, OR1J1, RASGRP4, ZNF568, DHRS7, FOXA2, NETO2, PRPSAP1, RRP8, HOXA13, SLCO4A1, PPP1R14A, MAPK6, MPEG1, HNF1A,
ZBED6, ATP7A, DNAJC5G, STK39, NEO1, STK36, IRS1, RS1, OR2B2, MVB12B, UNG, MIP, CAVIN1, BCL3, GMIP, PCDHGA12, MGAM, SKOR1, CCPG1, TMEM117, TLN2, PHTF2, TPTE2, GATA6, RHOBTB2,
HNF4A, SLC5A3, SPRED3, ATOX1, IL12RB2, SPARC, GSTA1, ZNF558, H1-3, VSTM2B, SMYD1, COQ10B, CEMP1, VWA7, PLA2G2E, COCH, COMT, PURG, NLRC5, TRPC7, VIT, PHF10, ATE1, BCL9L, TCF7L2,
CILP2, MTMR6, ZNF777, UGT2B11, DCHS2, KBTBD2, RBM34, CMTM1, FABP12, BAAT, TEX19, ELOVL4, FAR1, CLNK, DEFB115, EPB41L4A, KIR3DL2, SBSPON, ZNF337, TM4SF1, MAB21L4, CAMK2B, SPEM1, KLHL32, LRRC7,
CEP89, NRAS, OR6A2, GNAO1, IMPG1, OR6K3, INO80D, PCBD1, ANGEL1, OSBPL1A, RTN4, SCAPER, MAB21L2, LRP3, CLPX, LDLR, OR8K5, GGN, ANKS1B, OR5T2, TCF20, MTRF1, MYO7B, SMPD1, PRSS3,
TSLIG3C, WASHC2C, LRIG1, KIAA1549L, NPC1L1, ZNF563, WFIKKN2, ACTN1, GALNT14, TMEM80, OR5L2, RELB, CR1L, ATP6V0E1, ADGRE5, MAPKAPK5, C2orf68, MSI2, CNPY2, PPP1R12C, OR6Q1, MYL12A, SPATA31A3, CA7, SLC16A7,
AFF3, PSG4, OR10A2, CTNNB1, CPXM1, UGCG, FCHO2, TPO, SHC4, MTA3, S100A3, GNPAT, MOK, TEC, ANKIB1, RAB30, LGALS7B, VEGFA, DOCK4, CLIC5, NET1, TMEM212, ACHE, NIPA1, OR52N2,
GBP2, SNCAIP, PCMTD2, PDE4C, FAM117B, CNTNAP3, OR4P4, DTX3, POU4F2, GHITM, TSC1, UGT1A4, RNF207, CALB1, GRAMD4, ADSS1, LYRM2, BAIAP2, DEPDC1B, GPT2, STX1A, MMP2, UACA, TSPO2, COL17A1,
FXYD2, ZNF527, CEP295NL, EDIL3, TAT, AHCYL2, ITGAD, PCED1A, ZDHHC4, CXCL1, SLC20A1, SOCS6, MME, DENND4C, VKORC1L1, UBE2Z, CD93, CPNE3, CAB39, FXYD3, ARHGAP9, MSTN, CASD1, ANKRA2, SLC7A9,
TSC2, SORBS3, MRPL30, CDCA3, TRABD, RNF103, NDUFS3, RAB23, TMCO6, TBC1D23, SEPTIN5, NR2C1, PLCE1, BMPR1A, SEPTIN4, WNT2, VPS13B, BCO2, SLC26A3, PCDH20, TNC, OR8J1, COX4I2, TTC7A, CCIN,
RFPL2, TMEM143, SERTM1, NRCAM, SLC10A4, DLX1, TRIM50, RNF14, ARFGEF1, THEM4, USF3, STRC, ANAPC7, SERINC1, SNX5, ICAM4, ARSB, NSMAF, NPC1, MPPED1, ADGRE2, FAM53A, SLC6A4, B3GNT2, KLHL41,
SPECC1, SPATS1, OR8I2, TMPRSS11E, PPP3CC, CAMKK1, ZNF208, HERC1, OR13D1, XTBD1, ALDH1B1, VMA21, MAP7D3, TMEM240, S100A11, SBK1, SIGLEC15, NMNAT2, PRCP, MT1M, ACTR3B, LRRC23, SUCLG1, LRIG3, POLE3,
TMEM38B, TMC5, SH3RF2, ZNF33B, ZNF383, PCDH10, CNOT4, SYNCRIP, USP17L13, CYLC2, OTX1, TRIM4, ADAMTS4, NPL, DNAI1, RGR, TPP1, ABHD5, CAMSAP1, SDR39U1, GOLGA8N, PIGR, ACOT12, SCP2, GGCX,
IPO5, NFU1, HAGHL, ADGRG1, PHF21B, COX15, ACOT4, CDC50A, PRAMEF20, WDR88, COG2, FAM185A, SYT3, SURF2, SLC6A2, GRID1, NUDT10, SLC22A17, PPM1D, LIF, SSH2, OR8A1, BCKDK, TACR3, CYP26A1,
FFAR2, TRMT1L, ADA2, TOX4, DAZAP1, OSMR, SLN, TM6SF2, RPS6KB1, LCMT2, ZNF518B, UXS1, H3C4, IL18, AXIN2, KDM6B, PAGE2, CALM3, FGFBP3, MZT2B, FOXL1, NKAPL, GJA5, CCNE2, ADRM1,
ADGRD1, TFAP4, PIK3R4, ZNF17, PLPPR1, SHC1, HTR2C, LGALS9B, NR3C1, ID2, SLC13A3, OTUD5, GGA3, CAMLG, RMND5A, TMEM163, PTPRO, CYP2F1, DOP1B, RHOBTB3, DPEP3, RCN1, KCNJ14, TXLNG, SLC1A6,
FHIP1B, CSAD, CPE, CCDC167, OR4S2, TPM4, ZRANB3, PCDHGC3, ARAP2, C8orf88, APBB1IP, MYLK2, ZNF541, CYP2B6, SPATA20, RFTN2, IL22RA1, BAZ1B, ZFP82, SLC25A10, PRKG2, PTGIR, SLC1A2, FAM151B, GRSF1
